# disease of anatomical entity

Organism: Danio rerio
Source: Alliance of Genome Resources disease annotations
Further genes annotated only to more specific terms: 9298
Evidence codes: IEA electronic annotation

A disease that manifests in a defined anatomical structure.

Associated genes (112):
- tacr1a (tachykinin receptor 1a): implicated via orthology, IEA based on Tacr1 (Rno)
- ambp (alpha-1-microglobulin/bikunin precursor): marker via orthology, IEA based on AMBP (Hsa)
- il1fma (interleukin-1 family member A): marker via orthology, IEA based on Il1rn (Rno)
- apcs (amyloid P component, serum): marker via orthology, IEA based on Crp (Rno)
- serpinf1 (serpin peptidase inhibitor, clade F (alpha-2 antiplasmin, pigment epithelium derived factor), member 1): implicated via orthology, IEA based on SERPINF1 (Hsa)
- hoxa13a (homeobox A13a): implicated via orthology, IEA based on HOXA13 (Hsa)
- f11r.1 (F11 receptor, tandem duplicate 1): marker via orthology, IEA based on F11r (Rno)
- tlr1 (toll-like receptor 1): implicated via orthology, IEA based on Tlr6 (Rno)
- acsl3a (acyl-CoA synthetase long chain family member 3a): marker via orthology, IEA based on Acsl3 (Rno)
- ptgs2b (prostaglandin-endoperoxide synthase 2b): implicated via orthology, IEA based on Ptgs2 (Rno)
- ccl38.6 (chemokine (C-C motif) ligand 38, duplicate 6): marker via orthology, IEA based on Ccl2 (Rno)
- thbd (thrombomodulin): implicated via orthology, IEA based on THBD (Hsa)
- cebpb (CCAAT enhancer binding protein beta): marker via orthology, IEA based on CEBPB (Hsa)
- cyp1a (cytochrome P450, family 1, subfamily A): marker via orthology, IEA based on Cyp1a1 (Rno)
- ptger4a (prostaglandin E receptor 4 (subtype EP4) a): implicated via orthology, IEA based on Ptger4 (Rno)
- vdra (vitamin D receptor a): implicated via orthology, IEA based on VDR (Hsa)
- pomcb (proopiomelanocortin b): marker via orthology, IEA based on POMC (Hsa), Pomc (Rno)
- ccl35.2 (chemokine (C-C motif) ligand 35, duplicate 2): marker via orthology, IEA based on Ccl2 (Rno), Ccl5 (Rno)
- pik3cg (phosphatidylinositol-4,5-bisphosphate 3-kinase, catalytic subunit gamma): implicated via orthology, IEA based on Pik3cg (Rno)
- f3a (coagulation factor III, tissue factor a): marker via orthology, IEA based on F3 (Rno)
- apoa4b.2 (apolipoprotein A4 b, tandem duplicate 2): marker via orthology, IEA based on Apoa4 (Rno)
- acsl3b (acyl-CoA synthetase long chain family member 3b): marker via orthology, IEA based on Acsl3 (Rno)
- apoa4b.1 (apolipoprotein A4 b, tandem duplicate 1): marker via orthology, IEA based on Apoa4 (Rno)
- tac1 (tachykinin precursor 1): marker via orthology, IEA based on Tac1 (Rno)
- anxa1a (annexin A1a): marker via orthology, IEA based on Anxa1 (Rno)
- bdnf (brain derived neurotrophic factor): marker via orthology, IEA based on Bdnf (Rno)
- acsl4a (acyl-CoA synthetase long chain family member 4a): marker via orthology, IEA based on Acsl4 (Rno)
- crp4 (C-reactive protein 4): marker via orthology, IEA based on Crp (Rno)
- ccr11.1 (chemokine (C-C motif) receptor 11.1): marker via orthology, IEA based on Ccr5 (Rno)
- cd28 (CD28 molecule): marker via orthology, IEA based on CTLA4 (Hsa)
- mki67 (marker of proliferation Ki-67): marker via orthology, IEA based on MKI67 (Hsa)
- pax6a (paired box 6a): implicated via orthology, IEA based on vab-3 (Cel)
- ntrk2a (neurotrophic tyrosine kinase, receptor, type 2a): marker via orthology, IEA based on Ntrk2 (Rno)
- tacr1b (tachykinin receptor 1b): implicated via orthology, IEA based on Tacr1 (Rno)
- hoxa13b (homeobox A13b): implicated via orthology, IEA based on HOXA13 (Hsa)
- trpv1 (transient receptor potential cation channel, subfamily V, member 1): marker via orthology, IEA based on Trpv1 (Rno)
- plaua (plasminogen activator, urokinase a): marker via orthology, IEA based on PLAU (Hsa)
- pde5ab (phosphodiesterase 5A, cGMP-specific, b): implicated via orthology, IEA based on Pde5a (Rno)
- wnt4 (wingless-type MMTV integration site family, member 4): implicated via orthology, IEA based on WNT4 (Hsa)
- crp3 (C-reactive protein 3): marker via orthology, IEA based on Crp (Rno)
- tacr3l (tachykinin receptor 3-like): marker via orthology, IEA based on Tacr3 (Rno)
- crp7 (C-reactive protein 7): marker via orthology, IEA based on Crp (Rno)
- il10 (interleukin 10): marker via orthology, IEA based on IL10 (Hsa), Il10 (Rno)
- ngfa (nerve growth factor a (beta polypeptide)): marker via orthology, IEA based on Ngf (Rno)
- ccl35.1 (chemokine (C-C motif) ligand 35, duplicate 1): marker via orthology, IEA based on Ccl5 (Rno)
- alox5b.1 (arachidonate 5-lipoxygenase b, tandem duplicate 1): implicated via orthology, IEA based on Alox5 (Rno)
- pparg (peroxisome proliferator-activated receptor gamma): implicated via orthology, IEA based on Pparg (Rno)
- anxa1c (annexin A1c): marker via orthology, IEA based on Anxa1 (Rno)
- ngfb (nerve growth factor b (beta polypeptide)): marker via orthology, IEA based on Ngf (Rno)
- acss2 (acyl-CoA synthetase short chain family member 2): marker via orthology, IEA based on ACSS2 (Hsa)
- alox5b.2 (arachidonate 5-lipoxygenase b, tandem duplicate 2): implicated via orthology, IEA based on Alox5 (Rno)
- pla2g4ab (phospholipase A2, group IVAb (cytosolic, calcium-dependent)): implicated via orthology, IEA based on Pla2g4a (Rno)
- cdk5 (cyclin dependent kinase 5): implicated via orthology, IEA based on Cdk5 (Rno)
- pgfb (placental growth factor b): marker via orthology, IEA based on PGF (Hsa) | implicated via orthology, IEA based on PGF (Hsa)
- pla2g7 (phospholipase A2, group VII (platelet-activating factor acetylhydrolase, plasma)): marker via orthology, IEA based on PLA2G7 (Hsa)
- calca (calcitonin related polypeptide alpha): marker via orthology, IEA based on Calca (Rno)
- pax4 (paired box 4): implicated via orthology, IEA based on vab-3 (Cel)
- muc2.1 (mucin 2.1): marker via orthology, IEA based on Muc2 (Rno)
- il6 (interleukin 6 (interferon, beta 2)): implicated via orthology, IEA based on Il6 (Rno)
- pomca (proopiomelanocortin a): marker via orthology, IEA based on POMC (Hsa), Pomc (Rno)
- plaub (plasminogen activator, urokinase b): marker via orthology, IEA based on PLAU (Hsa)
- icam3 (intercellular adhesion molecule 3): implicated via orthology, IEA based on Icam1 (Rno)
- pcsk1 (proprotein convertase subtilisin/kexin type 1): marker via orthology, IEA based on Pcsk1 (Rno)
- pla2g4aa (phospholipase A2, group IVAa (cytosolic, calcium-dependent)): implicated via orthology, IEA based on Pla2g4a (Rno)
- camk2a (calcium/calmodulin dependent protein kinase II alpha): marker via orthology, IEA based on Camk2a (Rno)
- f11r.2 (F11 receptor, tandem duplicate 2): marker via orthology, IEA based on F11r (Rno)
- hp (haptoglobin): marker via orthology, IEA based on Hp (Rno)
- mif (macrophage migration inhibitory factor): implicated via orthology, IEA based on Mif (Rno)
- tnfa (tumor necrosis factor a (TNF superfamily, member 2)): marker via orthology, IEA based on Tnf (Rno)
- ptges (prostaglandin E synthase): marker via orthology, IEA based on Ptges (Rno)
- ccl38.1 (chemokine (C-C motif) ligand 38, duplicate 1): marker via orthology, IEA based on Ccl2 (Rno)
- agtr2 (angiotensin II receptor, type 2): implicated via orthology, IEA based on AGTR2 (Hsa)
- mtor (mechanistic target of rapamycin kinase): implicated via orthology, IEA based on Mtor (Rno)
- tnfrsf1b (tumor necrosis factor receptor superfamily, member 1B): implicated via orthology, IEA based on TNFRSF1B (Hsa)
- fgf2 (fibroblast growth factor 2): marker via orthology, IEA based on Fgf2 (Rno)
- tfam (transcription factor A, mitochondrial): implicated via orthology, IEA based on Tfam (Rno)
- serping1 (serpin peptidase inhibitor, clade G (C1 inhibitor), member 1): implicated via orthology, IEA based on SERPING1 (Hsa)
- cyp3c4 (cytochrome P450, family 3, subfamily C, polypeptide 4): marker via orthology, IEA based on Cyp3a23-3a1 (Rno)
- cyp3a65 (cytochrome P450, family 3, subfamily A, polypeptide 65): marker via orthology, IEA based on CYP3A4 (Hsa), Cyp3a23-3a1 (Rno)
- wnt4b (wingless-type MMTV integration site family, member 4b): implicated via orthology, IEA based on WNT4 (Hsa)
- egfra (epidermal growth factor receptor a (erythroblastic leukemia viral (v-erb-b) oncogene homolog, avian)): implicated via orthology, IEA based on Egfr (Rno)
- irf6 (interferon regulatory factor 6): implicated via orthology, IEA based on IRF6 (Hsa)
- cyp3c1 (cytochrome P450, family 3, subfamily c, polypeptide 1): marker via orthology, IEA based on CYP3A4 (Hsa), Cyp3a23-3a1 (Rno)
- il1b (interleukin 1, beta): marker via orthology, IEA based on Il1b (Rno)
- anxa1b (annexin A1b): marker via orthology, IEA based on Anxa1 (Rno)
- anxa1d (annexin A1d): marker via orthology, IEA based on Anxa1 (Rno)
- tnfaip6 (tumor necrosis factor, alpha-induced protein 6): implicated via orthology, IEA based on TNFAIP6 (Hsa)
- si:ch73-208g10.1 (si:ch73-208g10.1): implicated via orthology, IEA based on Icam1 (Rno)
- pcsk2 (proprotein convertase subtilisin/kexin type 2): marker via orthology, IEA based on Pcsk2 (Rno)
- bdkrb2 (bradykinin receptor B2): implicated via orthology, IEA based on Bdkrb2 (Rno)
- pdgfba (platelet derived growth factor subunit Ba): marker via orthology, IEA based on PDGFB (Hsa)
- pgfa (placental growth factor a): marker via orthology, IEA based on PGF (Hsa) | implicated via orthology, IEA based on PGF (Hsa)
- s100b (S100 calcium binding protein, beta (neural)): marker via orthology, IEA based on S100B (Hsa)
- il15 (interleukin 15): marker via orthology, IEA based on Il15 (Rno)
- pdgfbb (platelet derived growth factor subunit Bb): marker via orthology, IEA based on PDGFB (Hsa)
- npffl (neuropeptide FF-amide peptide precursor like): marker via orthology, IEA based on Npff (Rno)
- crp6 (C-reactive protein 6): marker via orthology, IEA based on Crp (Rno)
- acsl6 (acyl-CoA synthetase long chain family member 6): marker via orthology, IEA based on Acsl6 (Rno)
- serpinc1 (serpin peptidase inhibitor, clade C (antithrombin), member 1): implicated via orthology, IEA based on SERPINC1 (Hsa) | marker via orthology, IEA based on Serpinc1 (Rno)
- cysltr1 (cysteinyl leukotriene receptor 1): implicated via orthology, IEA based on CYSLTR1 (Hsa)
- kcnk2b (potassium two pore domain channel subfamily K member 2b): marker via orthology, IEA based on Kcnk2 (Rno)
- tacr3a (tachykinin receptor 3a): marker via orthology, IEA based on Tacr3 (Rno)
- alox5b.3 (arachidonate 5-lipoxygenase b, tandem duplicate 3): implicated via orthology, IEA based on Alox5 (Rno)
- ptgs2a (prostaglandin-endoperoxide synthase 2a): implicated via orthology, IEA based on Ptgs2 (Rno)
- si:dkey-63b1.1 (si:dkey-63b1.1): implicated via orthology, IEA based on Bdkrb2 (Rno)
- fgg (fibrinogen gamma chain): marker via orthology, IEA based on Fgg (Rno)
- tnfrsf11a (tumor necrosis factor receptor superfamily, member 11a, NFKB activator): marker via orthology, IEA based on TNFRSF11A (Hsa)
- apoa4a (apolipoprotein A4 a): marker via orthology, IEA based on Apoa4 (Rno)
- tlr2 (toll-like receptor 2): marker via orthology, IEA based on TLR2 (Hsa)
- vdrb (vitamin D receptor b): implicated via orthology, IEA based on VDR (Hsa)
- cyp3c3 (cytochrome P450, family 3, subfamily c, polypeptide 3): marker via orthology, IEA based on Cyp3a23-3a1 (Rno)
- pax6b (paired box 6b): implicated via orthology, IEA based on vab-3 (Cel)

Identifier: DOID:7
Parent terms: is a disease
Child terms with annotated genes: thoracic disease (2966); cardiovascular system disease (2991); reproductive system disease (1367); integumentary system disease (1709); musculoskeletal system disease (3275); endocrine system disease (2946); immune system disease (2035); hematopoietic system disease (1131); gastrointestinal system disease (2832); nervous system disease (7272); Skin and Connective Tissue Diseases (3008); Immune & Inflammatory Diseases (2428); Hemic and Lymphatic Diseases (1463); Urogenital Diseases (2542)
